Gene set: H3K4me3 choroid plexus epithelial cell hg19
Species: Homo sapiens
Database: Enrichr library ENCODE Histone Modifications 2015
Set type: genes marked by a histone modification in a cell type, from ChIP-seq
Resource: http://genome.ucsc.edu/ENCODE/downloads.html

Genes (2069):
A1BG AADAT AAK1 AARD AASS ABCD1 ABCE1 ABCG4 ABHD1 ABHD6 ACIN1 ACOT12 ACOT7 ACOX1 ACP2 ACTL10 ACVR2B ACVRL1 ACYP1 ADAM23 ADAMTS14 ADAMTS15 ADAMTS19 ADAMTS2 ADAMTS5
ADAMTS7 ADAMTSL4 ADAT3 ADCY8 ADGRA3 ADGRB2 ADGRF3 ADIPOR1 ADM2 ADNP2 ADO ADORA2B ADRA1B AFG1L AGBL4 AGFG1 AGK AGMO AGO2 AGPAT1 AGPAT5 AGTR1 AKAP13 AKIRIN2-AS1 ALDH1A3
ALDH5A1 ALDH7A1 ALDOC ALKBH5 ALKBH7 AMIGO1 ANKEF1 ANKRD11 ANKRD20A5P ANKRD27 ANKRD34A ANKRD63 ANKS1A ANTKMT AOX1 AP4S1 AP5B1 AP5M1 APAF1 APBB1 APH1A APIP APOBEC3D APOLD1 APOM
APP AR ARAP3 ARFGEF1 ARHGAP11A ARHGAP11B ARHGAP17 ARHGAP20 ARHGAP29 ARHGAP31 ARHGAP44 ARHGEF11 ARHGEF12 ARHGEF17 ARHGEF26-AS1 ARID1A ARID2 ARIH1 ARIH2OS ARL6 ARMC5 ARMC7 ARNT2 ARPC4-TTLL3 ARPP19
ARRDC2 ARSG ART5 AS3MT ASTN2 ASXL1 ASXL3 ATAD1 ATAD3A ATAD5 ATF7IP ATG12 ATG4D ATP10D ATP1B2 ATP23 ATP6AP2 ATP8B3 AUNIP AURKB AUTS2 AXL B9D1 BACE1 BACE2
BACH2 BAIAP2 BAK1 BANF1 BCAP29 BCL10 BCL2L1 BCO1 BCOR BCR BEAN1 BEND5 BICD1 BIRC3 BLMH BLOC1S6 BMP2 BMP8A BMPR2 BMS1 BOC BOD1L1 BOK BPTF BRME1
BRPF1 BRSK1 BRWD1 BRWD3 BSG BST1 BTAF1 BTBD2 BTBD3 BTBD9 BTD BYSL C11orf91 C12orf56 C17orf107 C17orf75 C1orf122 C1orf35 C1orf53 C1orf56 C1orf74 C1QBP C1QL4 C1R C1RL-AS1
C20orf96 C3AR1 C3orf38 C5orf63 C6orf147 CA12 CA5B CABCOCO1 CACYBP CAHM CALM2 CAMK1D CAMSAP1 CAPN1 CAPN15 CARINH CASK CASKIN1 CASKIN2 CASP9 CASZ1 CATSPER2P1 CBLL1 CBS CC2D2B
CCDC102B CCDC117 CCDC134 CCDC138 CCDC142 CCDC169 CCDC169-SOHLH2 CCDC174 CCDC22 CCDC28A CCDC28B CCDC61 CCDC62 CCDC63 CCDC77 CCDC85B CCDC97 CCN3 CCNJ CCNT1 CCS CCSAP CCZ1 CD164 CD274
CD2AP CDC14B CDC25A CDC42BPG CDC42EP3 CDC6 CDCA2 CDH2 CDH9 CDK11A CDK11B CDK20 CDK2AP1 CDK2AP2 CDK5R1 CDK5R2 CDK6 CDKL2 CDKL3 CDNF CDON CDYL2 CECR2 CECR7 CENATAC
CENPL CENPO CENPT CEP162 CEP170 CEP250 CEP41 CEP44 CEP68 CEPT1 CERCAM CERS2 CERS5 CERT1 CFAP144 CFAP20DC CFAP251 CFAP300 CFAP53 CFAP58 CFAP77 CFAP95 CGGBP1 CGREF1 CH25H
CHAF1B CHCHD6 CHD3 CHD9 CHLSN CHMP4A CHMP4C CHN1 CHORDC1 CHPF CHRNA5 CHRNA7 CHST10 CHST11 CHST3 CHST6 CHSY1 CHSY3 CIART CIBAR1-DT CIC CIDECP1 CIMIP6 CITED1 CITED4
CLDN11 CLHC1 CLN3 CLN5 CLOCK CLPB CLPSL2 CLPX CLSPN CLSTN1 CLTC CLTCL1 CLUH CLUHP3 CLXN CMPK2 CMTM7 CNNM2 CNOT9 CNPY2 CNPY3 CNTN5 CNTNAP3B COA4 COCH
COL19A1 COL1A2 COL6A4P1 COL7A1 COL8A1 COMTD1 COPA COPS8 COQ2 COQ6 COQ8B CORO1A CORO1B CORO2B CORO7 CORO7-PAM16 COX10 COX15 COXFA4L3 CPE CPEB1 CPEB2 CPED1 CPOX CPS1
CPSF3 CPT1C CRAMP1 CREB3L1 CRELD1 CRIP3 CRLS1 CRTAP CRY1 CRY2 CRYBB2P1 CRYGN CRYZ CSAD CSRP1 CT62 CTBP1-DT CTBP2 CTC1 CTDNEP1 CTDSP1 CTDSP2 CTDSPL2 CTF1 CTNNA1
CUL3 CXCL1 CXCL2 CXCL3 CXCR4 CXXC4 CYB5D1 CYB5D2 CYFIP1 CYLD CYP39A1 CYP46A1 CYP51A1 CYRIB CYTL1 DACT2 DAGLA DAGLB DAPK1 DARS2 DBF4 DCC DCLK2 DCPS DDR2
DDX1 DDX19A DDX39B DDX3X DDX5 DECR1 DEDD2 DERL3 DEUP1 DGCR8 DGKG DHDH DHFR2 DHRS4L1 DHX57 DIAPH2 DIPK2A DIRC3 DIS3 DIS3L DIS3L2 DISC1 DISP3 DKFZP434A062 DKK1
DKK2 DLG1 DLG4 DLGAP1-AS1 DLX2 DMC1 DNAAF11 DNAAF19 DNAH10 DNAH3 DNAH7 DNAH8 DNAJC28 DNAJC4 DNAJC6 DNAJC7 DNAL1 DNER DNMT3B DOCK1 DOCK2 DOCK8 DORIP1 DPF2 DPH6
DPY19L2P2 DPY19L3 DPYSL2 DR1 DRAM1 DRC1 DRC11 DSE DSG2 DSP DUSP2 DUT DYDC2 DYNC1I1 DYNC2I2 DYRK1A DZIP1L E2F6 E2F8 EBF1 EBF3 ECI1 EDF1 EDN1 EFCAB7
EFHD1 EFNA4 EFNB2 EFS EGLN3 EIF1AX EIF3L EIF4E1B EIF5A ELAPOR1 ELFN2 ELL3 ELMOD1 ELOVL6 ELP1 ELP6 EML5 ENDOG ENKD1 ENO4 ENOSF1 ENPEP ENTREP3 EOGT EP300
EPB41L3 EPB41L4A-AS1 EPHB2 EPHX2 EPM2A EPN2 EPS8 ERAP1 ERBB2 ERCC1 ERCC8 ESPL1 ESRP2 ESRRA ETS1 EVC EWSR1 EXOSC8 EXTL1 F10 FAAP24 FABP5 FABP5P3 FADD FADS1
FAHD2B FAM111B FAM117B FAM124B FAM161B FAM162A FAM162B FAM167A FAM171A1 FAM174A FAM185A FAM219B FAM47E FAM47E-STBD1 FAM86B1 FAM91A1 FANCG FANK1 FARP1 FASTKD2 FAT4 FAXC FBN2 FBRSL1 FBXL13
FBXL15 FBXL19 FBXL2 FBXL7 FBXL8 FBXO11 FBXO25 FBXO30 FBXO44 FBXO45 FBXO47 FBXW11 FBXW7 FBXW8 FDX1 FDXACB1 FEM1A FEN1 FER1L5 FGF2 FGFR4 FHAD1 FHIP1A FIBCD1 FIS1
FJX1 FKBP8 FLII FLJ35946 FLJ44511 FLT1 FMC1 FMN1 FMNL1 FMNL2 FMO4 FOXK1 FOXP1 FREM2 FRMD5 FRMPD1 FRRS1L FSD1L FST FSTL3 FTSJ3 FUT2BP FXR1 FXR2 FYTTD1
FZD2 FZD8 G6PD GABPB1 GABPB2 GADD45G GADL1 GAL3ST3 GALNT16 GALNT5 GALNT6 GARIN5A GARS1 GATAD1 GATD1 GCDH GCH1 GCLM GDPD5 GDPGP1 GEN1 GJA3 GLCE GLIDR GLIPR1L1
GLRA3 GLT8D1 GLUD2 GLUL GLYCTK GNA11 GNG5 GNGT2 GNL3 GNMT GOLM2 GON4L GORASP1 GPAA1 GPATCH1 GPHRB GPM6A GPM6B GPN1 GPN3 GPR107 GPR150 GPR162 GPR176 GPS1
GPX7 GRB14 GRHPR GRIA3 GRSF1 GRWD1 GSTM4 GSTO2 GSTP1 GTF2A1 GTF3C2 GTF3C6 GTPBP3 GUCY1A2 GUSBP5 GYG1 H1-10 H1-10-AS1 H2AC13 H2AC14 H2AC16 H2AC20 H2AC25 H2AC4 H2BC12
H2BC15 H2BC18 H2BC26 H2BC6 H2BC7 H2BP1 H3C11 H3C2 H3C6 H4C1 H4C12 H4C9 HAAO HACD4 HAPLN3 HAPSTR1 HAR1B HAS2 HCFC1R1 HCN3 HDAC4 HDAC7 HDGFL2 HECTD1 HEG1
HERC1 HERPUD1 HERPUD2 HEXD HEXIM1 HIF3A HIGD2A HIP1R HIPK1 HIPK3 HIRIP3 HIVEP1 HLA-H HLA-L HMCN1 HMGN4 HMSD HNRNPUL2 HNRNPUL2-BSCL2 HOATZ HPCA HPCAL1 HPSE HS3ST3B1 HSD17B7
HSD17B7P2 HSD52 HSF2BP HSPA7 HSPB2 HSPB2-C11orf52 HTATSF1 HTR2A HTR7 HTRA1 HTRA2 HTRA3 HTT-AS HYDIN ICA1L ICAM1 ICOSLG ID3 IDE IDH2 IDI1 IDNK IER5 IFI27L2 IFT172
IFT70A IFT70B IFT74 IFT80 IGF2R IGFBP3 IGSF3 IGSF9 IL12A IL18 ILDR2 IMMT IMP4 ING1 ING5 INKA2 INPP4A INSYN2A INSYN2B INTS8 IQSEC3 IRAK3 IRF6 IRS1 IRS2
IRX2-DT IRX3 ISG20 ISL1 ISY1 ISY1-RAB43 ITFG1 ITGA1 ITGA10 ITGA8 ITGAV ITGB3BP ITGB5 ITPA ITPKC ITPR2 IVD JADE2 JAM2 JARID2 JAZF1-AS1 JDP2 JHY JOSD1 JOSD2
JRK JTB KANK3 KAT2B KAT6A KAT6B KAZALD1 KBTBD11 KBTBD3 KCMF1 KCNAB2 KCND2 KCNE5 KCNF1 KCNH4 KCNJ12 KCNK6 KCNMB4 KCNQ1OT1 KCNS2 KCNT2 KCTD11 KCTD14 KCTD16 KCTD20
KCTD21 KCTD3 KCTD8 KDM4A KDM5A KDM5B KDR KHDC1 KHDC4 KHDRBS1 KHDRBS3 KIAA0319 KIAA0513 KIAA0586 KIAA1549 KIAA1614 KIF13B KIF18B KIF1B KIF24 KIF9 KIF9-AS1 KLC4 KLF13 KLF16
KLF9 KLHL17 KLHL18 KLHL42 KMT2A KNDC1 KPNA3 KRABD3 KRCC1 KRIT1 KRT222 KY LACC1 LAMC3 LAMTOR5 LAP3 LAPTM4A LAPTM4B LARP1B LATS1 LCORL LDAH LDHD LEMD2 LENG1
LGALSL LGI3 LGR4 LHCGR LIG3 LIMK2 LIN7B LIN9 LINC00028 LINC00240 LINC00265 LINC00336 LINC00472 LINC00526 LINC00574 LINC00954 LINC01138 LINC01465 LINC01546 LIPH LIX1L LMAN2 LMNTD1 LOC100128252 LOC100128292
LOC100128338 LOC100129250 LOC100129387 LOC100129845 LOC100130015 LOC100130275 LOC100130451 LOC100130557 LOC100130950 LOC100131089 LOC100131208 LOC100131289 LOC100132111 LOC100132352 LOC100133091 LOC100133315 LOC100133612 LOC100134368 LOC100134713 LOC100190938 LOC100286793 LOC100287177 LOC100287944 LOC100288432 LOC100288846
LOC100289561 LOC100302401 LOC100302640 LOC100499177 LOC100505702 LOC100505854 LOC100505933 LOC100506012 LOC100506033 LOC100506368 LOC100506385 LOC100506394 LOC100506428 LOC100506474 LOC100506649 LOC100506686 LOC100506746 LOC100506757 LOC100506930 LOC100507032 LOC100507055 LOC100507064 LOC100507401 LOC100507462 LOC100507466
LOC100507557 LOC100507589 LOC100616668 LOC100630918 LOC100630923 LOC100652768 LOC100859930 LOC151174 LOC153684 LOC154761 LOC201651 LOC202181 LOC220906 LOC283050 LOC283089 LOC283335 LOC283856 LOC284080 LOC284385 LOC284408 LOC284798 LOC285074 LOC286190 LOC338799 LOC339874
LOC340544 LOC387723 LOC388588 LOC388906 LOC389247 LOC392232 LOC400752 LOC400891 LOC401052 LOC401980 LOC402160 LOC439949 LOC439994 LOC440434 LOC494558 LOC643037 LOC643387 LOC645513 LOC646762 LOC646903 LOC647323 LOC653653 LOC728084 LOC728323 LOC728392
LOC728613 LOC728819 LOC729156 LOC729234 LOC92249 LOC93622 LOXL3 LPAR4 LPIN3 LRBA LRCH3 LRFN2 LRIG1 LRIG3 LRP11 LRP3 LRRC24 LRRC37A3 LRRC42 LRRC8C-DT LRRFIP1 LRRFIP2 LRTOMT LY6K LY6S-AS1
LYPD5 LYRM4 M1AP MACF1 MACROD1 MACROD2 MADD MAEA MAGI2 MAIP1 MANEA MANSC1 MAP1B MAP1S MAP2K2 MAP2K7 MAP3K1 MAP3K10 MAP3K11 MAP3K21 MAP3K3 MAP3K5 MAP3K6 MAP3K9 MAP4
MAP7 MAP7D2 MAPDA MAPK7 MAPKAPK5 MARCHF4 MARCHF6 MARCHF8 MARCHF9 MARK2P9 MARVELD2 MAST2 MASTL MAT2A MATCAP2 MB21D2 MBD3 MBD6 MBNL3 MCMBP MCOLN2 MCOLN3 MDGA1 ME1 MED13
MED14 MED24 MEGF11 MEGF6 MEGF8 MEGF9 MEI1 MEIG1 MEIS2 MEIS3 MELK MELTF METTL18 METTL24 METTL5 MEX3A MFSD1 MGC2752 MIA3 MICAL1 MICOS13 MIER3 MIIP MINDY3 MIR1248
MIR125B1 MIR1470 MIR17HG MIR193A MIR199A1 MIR199A2 MIR199B MIR21 MIR210 MIR212 MIR2682 MIR3613 MIR3651 MIR3655 MIR3656 MIR3661 MIR3678 MIR3936HG MIR423 MIR4323 MIR4449 MIR4453 MIR4469 MIR4492 MIR4497
MIR4638 MIR4645 MIR4707 MIR4740 MIR4783 MIR4787 MIR484 MIR596 MIR638 MIR760 MIR762 MIR9-2 MIR92B MIR933 MIR935 MIR99B MIRLET7I MIS12 MIS18BP1 MKS1 MLLT1 MLST8 MMGT1 MN1 MOB2
MOCS2 MOGAT1 MOGS MON1A MORC4 MPDU1 MPHOSPH10 MPP2 MPP3 MPV17L MPZL3 MROH8 MRPL11 MRPL28 MRPL38 MRPL4 MRPL53 MRPL57 MRPS12 MRRF MRTFA MRTO4 MTARC2 MTERF3 MTHFS
MTMR2 MTMR4 MTUS1 MVB12A MXI1 MXRA8 MYB MYCBP2 MYCL MYH7B MYL6B MYO18A MYO1D MYO5B MYO5C MYOF MYORG MYPN NAA38 NACA NAGS NALF1 NAP1L4 NATD1 NAV1
NBPF1 NCAPD2 NCKAP5 NCR3LG1 NDP NDUFAF2 NECTIN1 NECTIN3 NEDD4 NEK8 NELFA NEMP2 NEURL3 NFATC2 NFE2L2 NFE2L3 NFIA NFKB1 NHLRC1 NHLRC2 NIBAN2 NICOL1 NIP7 NIPAL2 NIPSNAP1
NIPSNAP3A NKX6-1 NME3 NME6 NMU NOL10 NOL3 NOL4L NONO NOS1AP NOTCH2NLA NPAS3 NPC1 NPEPPS NPHP3-AS1 NPL NPM2 NPRL2 NPY1R NR2C2 NR2F6 NRARP NRG4 NRM NRROS
NRXN3 NSMAF NSUN5 NT5M NTN3 NTN4 NTPCR NTRK2 NUCB2 NUDT15 NUDT19 NUP153 NUP160 NUP42 NUS1 NYAP1 OBSL1 OCEL1 OCRL ONECUT1 OPRL1 ORAI1 ORC4 OTUB2 OTUD3
OTULIN OXA1L OXCT1 OXSR1 P2RX5 P2RX5-TAX1BP3 P2RY1 P2RY6 P3H3 P4HTM PACS2 PACSIN1 PAGR1 PAIP1 PALM2AKAP2 PALS2 PANK4 PAPOLB PAQR5 PARD3B PARD6B PARP3 PARVA PATJ PAXBP1-AS1
PBDC1 PBRM1 PBX4 PBXIP1 PCDH7 PCDHGA10 PCDHGA3 PCDHGA6 PCDHGA7 PCDHGB2 PCDHGB3 PCDHGB5 PCDHGB7 PCNX3 PDAP1 PDCD10 PDCD7 PDE3A PDE7A PDIA3 PDLIM7 PDXDC1 PEAK1 PEAR1 PEF1
PELO PES1 PEX11B PEX14 PF4 PFDN4 PFKFB4 PFN4 PGF PGGHG PHAF1 PHKA2 PHKB PHPT1 PI4K2B PIAS4 PIEZO1 PIGB PIGS PIGU PIGV PIGX PIK3CG PILRB PIM3
PINX1 PIP4K2B PIP5KL1 PIR PITPNC1 PITX3 PKIA PKIG PKN3 PLAA PLAC9 PLBD1 PLCB1 PLCB4 PLCXD2 PLEK2 PLEKHA2 PLEKHB2 PLEKHG2 PLEKHH1 PLEKHM1P1 PLEKHO1 PLK1 PLOD2 PLOD3
PLPP7 PLSCR1 PLXNC1 PM20D1 PMS1 PNMA2 PNMA8A PNPLA7 POC1A POC1B POC1B-GALNT4 POGK POLA1 POLD4 POLE POLG POLR1G POLR2M POLR3C POLR3GL POM121C POU2AF3 POU2F2 PPFIBP2 PPIL3
PPIL6 PPP1R12A PPP1R1B PPP1R35 PPP1R3G PPP1R42 PPP1R9A PPP1R9B PPP2CB PPP2R5A PPP3CC PPP4C PPP4R4 PPP6R3 PRDM1 PRDM10-DT PRICKLE4 PRKAR1B PRKCA PRKCE PRKD1 PRKG1 PRMT6 PROS1 PROSER2
PRR14 PRR5 PRRT1 PRRT2 PRRT4 PRSS12 PRSS23 PRUNE2 PSCA PSMA1 PSMA8 PSMB2 PSMD13 PSMD14 PSMD6 PSMD8 PSME4 PTBP2 PTCH1 PTER PTGES2 PTGFR PTGR3 PTMA PTPMT1
PTPN11 PTPN21 PTPN22 PTPRD PTTG1 PUS7 PVR PXT1 PYGO1 QDPR QKI QNG1 RAB12 RAB13 RAB21 RAB27B RAB33B RAB3C RAB3IL1 RAB40C RABEP2 RABL2A RABL2B RAD17 RAET1G
RAET1K RAI1 RALGAPA1 RALGAPB RAMP2 RANBP1 RANBP9 RAP2A RAPGEF3 RASA2 RASL10B RASSF2 RASSF5 RAVER2 RBCK1 RBKS RBM12B RBM20 RBM27 RBM4B RBMS3 RBP7 RCAN1 RCBTB2 RCOR2
REL-DT RFC4 RFTN2 RFX7 RGL1 RGMB RHCG RHEB RHOC RHOJ RHOV RIBC1 RILPL2 RIMS3 RIT1 RMND5A RNASET2 RNF103-CHMP3 RNF135 RNF146 RNF19B RNF214 RNF215 RNF217-AS1 RNF31
RNF38 RNF43 RNF5P1 RNF6 RNU11 RNU6ATAC RO60 ROGDI RORB RPAIN RPL15 RPL23AP53 RPL23AP7 RPL23AP82 RPL24 RPL27A RPP25 RPP38 RPP38-DT RPRD1A RPRD2 RPRM RPS10 RPS10-NUDT3 RPS19
RPS27L RPS9 RPSAP52 RSPO3 RTN4IP1 RUNDC3B RUNX1 RUNX1T1 RUNX2 RUSC1-AS1 RXYLT1 RYBP S100A16 S100A6 SACK1B SAP30 SCAMP2 SCAND3 SCCPDH SCN1B SCP2 SCYL2 SCYL3 SDC1 SDHAP1
SDK1 SDR42E1 SDSL SEC11A SEC11C SEC22C SEC24B SEL1L3 SELENOH SEMA3A SEMA6B SENP1 SENP6 SEPTIN7P9 SERF2-C15ORF63 SERPINB1 SESN3 SESTD1 SETD4 SETD9 SFI1 SH2B1 SH2D3A SH3BGRL SH3GLB1
SHFL SHH SHISA4 SHMT2 SHROOM2 SHROOM4 SIAH1 SIAH2 SIDT2 SIMC1 SIX4 SLC12A2 SLC12A5 SLC16A13 SLC19A3 SLC22A4 SLC22A5 SLC24A3 SLC25A10 SLC25A14 SLC25A33 SLC25A43 SLC25A48 SLC2A1 SLC2A13
SLC2A14 SLC2A4 SLC2A8 SLC30A3 SLC35E2B SLC35G2 SLC37A2 SLC38A4 SLC39A8 SLC41A1 SLC4A1AP SLC68A1 SLC6A4 SLC6A6 SLC71A2 SLC71A3P SLC7A8 SLC8A3 SLC9A1 SLC9A8 SLCO4C1 SLF2 SLFN12L SLX4IP SMAD3
SMCHD1 SMG6 SMG7-AS1 SMIM10L2A SMIM13 SMIM19 SMIM7 SMURF2 SNAI3-AS1 SNAP23 SNORA14B SNORA48 SNORA50C SNORA63 SNORA65 SNORA78 SNORA7A SNORA81 SNORA84 SNORD16 SNORD18A SNORD2 SNORD25 SNORD28 SNORD38A
SNORD43 SNORD44 SNORD46 SNORD54 SNORD60 SNORD68 SNORD74 SNORD75 SNORD80 SNORD95 SNPH SNRPC SNRPD3 SNTB1 SNTB2 SNX10 SNX11 SNX25 SOWAHD SOX5 SP1 SP110 SP3 SPACA5 SPACA9
SPAST SPATA17 SPATA32 SPATA33 SPC25 SPEG SPEN-AS1 SPINK2 SPIRE1 SPMIP4 SPOCD1 SPRED1 SPTLC3 SPTSSA SPTSSB SQOR SRCAP SRSF8 SS18L1 SSH2 SSR4 SSTR2 ST20-MTHFS ST3GAL6 ST6GAL2
ST7 ST8SIA4 STAC STAMBPL1 STARD4 STC2 STEAP4 STK11 STK11IP STK25 STK35 STKLD1 STON1 STON1-GTF2A1L STOX2 STRIP2 STX10 STX1B STXBP6 SUDS3 SUGT1P3 SULT1E1 SUPT16H SUPT7L SUZ12P1
SWSAP1 SYN1 SYNGR4 SYNM SYPL1 SYT2 SYTL2 TACR1 TAF3 TAF4 TAF6 TAF9 TANGO6 TAOK1 TARBP1 TARS2 TBC1D1 TBC1D4 TBC1D9B TBCK TBX2 TBX6 TBXA2R TCEA1 TCP11L1
TEAD4 TENT4B TENT5A TENT5B TEP1 TESMIN TFAP2E TGFB3 TGFBR1 TGIF1 TGOLN2 TGS1 THAP10 THAP7-AS1 THAP8 THEM4 TICRR TIGD1 TIGD3 TIMM13 TIMM17B TIMM8A TIMM9 TINAGL1 TIPARP-AS1
TJP2 TLK2 TLL1 TLR5 TM2D1 TMCC3 TMEFF1 TMEM102 TMEM108 TMEM121B TMEM123 TMEM131 TMEM138 TMEM14B TMEM158 TMEM167B TMEM17 TMEM181 TMEM185B TMEM186 TMEM192 TMEM201 TMEM221 TMEM240 TMEM248
TMEM25 TMEM42 TMEM45A TMEM53 TMEM68 TMEM74 TMEM86A TMEM8B TMEM91 TMEM98 TMT1A TMTC2 TNFAIP3 TNFAIP8 TNFRSF10B TNFRSF14 TNFRSF21 TNIK TNK2 TNRC6A TNRC6B TNS2 TOB2 TOB2P1 TOMM20L
TOMM6 TONSL TOR1AIP1 TOR4A TP53INP1 TPD52 TPGS2 TPRA1 TPRG1L TPRN TRAF3IP2-AS1 TRAF5 TRAPPC4 TRIM28 TRIM7 TRMT11 TRPA1 TRPC3 TSC22D3 TSGA10 TSHZ2 TSNAXIP1 TSPYL1 TSPYL3 TTBK2
TTC22 TTC23L TTC31 TTC32 TTC9 TTLL11 TTLL7 TTTY14 TUBA8 TUBGCP2 TUBGCP6 TVP23B TXLNA TXLNB TXNDC12 TYW1 TYW1B UAP1L1 UBAC2 UBE2E2 UBE2Q2 UBE2S UBE3C UBLCP1 UBN1
UBR5 UBXN8 UFC1 UGCG UGT8 ULBP1 ULK1 UMPS UNC13A UNC80 UNC93B1 UNK UPF2 UPP1 UQCC1 USP34 VAMP3 VAMP4 VASN VAT1L VDAC3 VEGFA VEZF1 VLDLR VMA22
VPS37C VPS54 VPS72 VSNL1 VWA1 WASH2P WASHC2EP WBP1 WBP4 WDFY3-AS2 WDR11 WDR26 WDR33 WDR45 WDR5B WDR70 WDR82 WDR87 WFIKKN2 WHAMMP2 WWC1 WWC2 WWC2-AS2 WWC3 WWTR1-AS1
XKR6 XKR8 YAE1 YAP1 YBX1 YIPF6 YJU2 YPEL1 YPEL2 YTHDF2 YWHAQ YY1AP1 ZBBX ZBTB20 ZBTB26 ZBTB8B ZC3H14 ZCCHC14 ZCCHC2 ZCWPW1 ZDBF2 ZDHHC12 ZDHHC14 ZDHHC18 ZDHHC21
ZDHHC7 ZEB2-AS1 ZFAND1 ZFAND3 ZFHX2 ZFP64 ZFPL1 ZFY ZFYVE28 ZFYVE9 ZIC2 ZIC3 ZIC5 ZIK1 ZNF101 ZNF112 ZNF133 ZNF134 ZNF140 ZNF165 ZNF177 ZNF182 ZNF2 ZNF252P ZNF252P-AS1
ZNF286A ZNF286B ZNF318 ZNF322 ZNF335 ZNF33B ZNF354C ZNF362 ZNF385A ZNF391 ZNF41 ZNF414 ZNF417 ZNF428 ZNF467 ZNF503-AS2 ZNF510 ZNF516 ZNF518B ZNF519 ZNF526 ZNF547 ZNF557 ZNF570 ZNF581
ZNF587 ZNF625 ZNF625-ZNF20 ZNF628 ZNF629 ZNF641 ZNF652 ZNF655 ZNF658 ZNF682 ZNF687 ZNF688 ZNF69 ZNF697 ZNF702P ZNF711 ZNF717 ZNF726 ZNF740 ZNF763 ZNF768 ZNF771 ZNF775 ZNF777 ZNF784
ZNF787 ZNF792 ZNF793 ZNF815P ZNF829 ZNF84 ZNF843 ZNF844 ZNF862 ZNHIT1 ZSCAN1 ZSCAN12P1 ZSWIM2 ZSWIM4 ZSWIM6 ZSWIM7 ZXDA ZXDB ZYG11A
